Disease: dilated cardiomyopathy 1AA
Species: Rattus norvegicus
Database: Alliance of Genome Resources disease annotations
Description: A dilated cardiomyopathy that has material basis in mutation in the ACTN2 gene on chromosome 1q43.
Identifier: DOID:0110428
Synonyms: CARDIOMYOPATHY, DILATED, 1AA, WITH OR WITHOUT LEFT VENTRICULAR NONCOMPACTION; CMD1AA
Parent terms: is a autosomal dominant disease; is a dilated cardiomyopathy
Evidence codes: IEA electronic annotation

Associated genes (1):
- Actn2 (actinin alpha 2): implicated via orthology, IEA based on ACTN2 (Hsa)
